peptidyl-arginine methylation, to asymmetrical-dimethyl arginine (GO:0019919)
Drosophila melanogaster, FlyEnrichr library GO Biological Process 2018

Set type: genes annotated to a Gene Ontology biological process

Genes (9):
Art1, Art2, Art3, Art4, Art6, Art7, Art8, Art9, CG32152
